Organism: Homo sapiens
Source: miEAA, GO Annotations indirect mature

microRNAs (167):
hsa-let-7a-5p, hsa-let-7b-5p, hsa-let-7e-5p, hsa-miR-1238-5p, hsa-miR-124-3p, hsa-miR-1251-3p, hsa-miR-127-5p, hsa-miR-1270, hsa-miR-1273h-5p, hsa-miR-1295b-5p, hsa-miR-130b-5p, hsa-miR-146a-5p, hsa-miR-146b-5p, hsa-miR-147a, hsa-miR-149-3p, hsa-miR-155-5p, hsa-miR-17-3p, hsa-miR-1827, hsa-miR-1908-5p, hsa-miR-190a-3p, hsa-miR-1912-3p, hsa-miR-194-3p, hsa-miR-1972, hsa-miR-214-5p, hsa-miR-219a-5p,
hsa-miR-219b-3p, hsa-miR-223-5p, hsa-miR-2277-5p, hsa-miR-24-3p, hsa-miR-25-5p, hsa-miR-297, hsa-miR-298, hsa-miR-302f, hsa-miR-30a-3p, hsa-miR-30b-3p, hsa-miR-30c-1-3p, hsa-miR-30c-2-3p, hsa-miR-30d-3p, hsa-miR-30e-3p, hsa-miR-3122, hsa-miR-3123, hsa-miR-3156-5p, hsa-miR-3174, hsa-miR-3178, hsa-miR-3180, hsa-miR-3180-3p, hsa-miR-3180-5p, hsa-miR-3196, hsa-miR-3202, hsa-miR-330-3p,
hsa-miR-335-5p, hsa-miR-345-5p, hsa-miR-3677-5p, hsa-miR-3689a-3p, hsa-miR-3689b-3p, hsa-miR-3689c, hsa-miR-3714, hsa-miR-374a-3p, hsa-miR-375-3p, hsa-miR-378a-5p, hsa-miR-383-3p, hsa-miR-3910, hsa-miR-3913-5p, hsa-miR-3919, hsa-miR-3924, hsa-miR-3925-5p, hsa-miR-3926, hsa-miR-3937, hsa-miR-3960, hsa-miR-3975, hsa-miR-4271, hsa-miR-4276, hsa-miR-4284, hsa-miR-4445-5p, hsa-miR-4467,
hsa-miR-4481, hsa-miR-450a-1-3p, hsa-miR-4510, hsa-miR-4649-3p, hsa-miR-4650-5p, hsa-miR-4666b, hsa-miR-4683, hsa-miR-4719, hsa-miR-4722-5p, hsa-miR-4725-3p, hsa-miR-4728-5p, hsa-miR-4745-5p, hsa-miR-4747-5p, hsa-miR-4750-5p, hsa-miR-4753-3p, hsa-miR-4758-5p, hsa-miR-4768-3p, hsa-miR-4782-3p, hsa-miR-4786-3p, hsa-miR-500a-5p, hsa-miR-501-5p, hsa-miR-5010-3p, hsa-miR-5011-5p, hsa-miR-506-3p, hsa-miR-508-3p,
hsa-miR-511-3p, hsa-miR-5196-5p, hsa-miR-520a-5p, hsa-miR-525-5p, hsa-miR-548q, hsa-miR-548s, hsa-miR-554, hsa-miR-5581-3p, hsa-miR-567, hsa-miR-5693, hsa-miR-5700, hsa-miR-586, hsa-miR-596, hsa-miR-605-5p, hsa-miR-6079, hsa-miR-6127, hsa-miR-6129, hsa-miR-6130, hsa-miR-6133, hsa-miR-616-3p, hsa-miR-620, hsa-miR-625-5p, hsa-miR-6499-3p, hsa-miR-6499-5p, hsa-miR-6513-5p,
hsa-miR-6514-3p, hsa-miR-663a, hsa-miR-671-5p, hsa-miR-6715a-3p, hsa-miR-6739-3p, hsa-miR-675-3p, hsa-miR-6758-5p, hsa-miR-6760-5p, hsa-miR-6766-3p, hsa-miR-6779-5p, hsa-miR-6780a-5p, hsa-miR-6780b-5p, hsa-miR-6784-3p, hsa-miR-6785-5p, hsa-miR-6787-5p, hsa-miR-6788-5p, hsa-miR-6799-5p, hsa-miR-6808-5p, hsa-miR-6811-3p, hsa-miR-6816-5p, hsa-miR-6818-5p, hsa-miR-6823-5p, hsa-miR-6828-5p, hsa-miR-6832-3p, hsa-miR-6838-3p,
hsa-miR-6844, hsa-miR-6856-5p, hsa-miR-6862-3p, hsa-miR-6867-5p, hsa-miR-6873-5p, hsa-miR-6883-5p, hsa-miR-6893-5p, hsa-miR-7106-5p, hsa-miR-7153-5p, hsa-miR-744-5p, hsa-miR-7515, hsa-miR-769-5p, hsa-miR-7977, hsa-miR-8072, hsa-miR-877-5p, hsa-miR-887-5p, hsa-miR-940

microRNA set: structural constituent of myelin sheath (GO:0019911)
